mmu-miR-7a-5p
Mus musculus, RegNetwork

Targets (494):
4930480E11Rik, Abcg4, Abhd8, Ablim1, Acap3, Acsl4, Acsm2, Adam11, Adam28, Adamtsl3, Adgre4, Adgrl2, Aff1, Agbl5, Aldh1a7, Ambra1, Ank2, Ankfy1, Ankrd12, Apoa2, Appbp2, Aqp1, Arf4, Arid2, Arid4a,
Arih1, Arl8b, Arpp21, Art3, Asic5, Aspa, Asxl1, Asxl2, Atf7ip, Atp10d, Atp2b2, Atrn, Atxn1, Atxn7, Atxn7l3b, AW549877, B3gnt1, Bace1, Barx1, BC003266, BC056474, Bcl2a1b, Bcl2a1d, Bcorl1, Bhlha9,
Bin1, Bloc1s4, Boc, Braf, Brca1, Brd3, Bri3, Brk1, Brwd3, C87436, Ca7, Cadm3, Calcr, Calu, Camk1, Cand1, Caprin1, Capza1, Cat, Ccdc120, Ccdc43, Ccser2, Cct3, Cct4, Cd207,
Cdc73, Cep152, Cfap141, Cggbp1, Champ1, Chd1l, Chd3, Chsy3, Cimap3, Ckap4, Clasp2, Clip3, Cmas, Cnn3, Cnnm4, Cnot8, Cnppd1, Cnpy4, Cntn1, Col1a2, Col25a1, Col2a1, Cox8a, Cpeb2, Cplx1,
Creb1, Creb3, Crk, Crls1, Crtap, Cry2, Csmd1, Cstf3, Ctcf, Ctdsp2, Ctsk, Cul4b, Cuzd1, Cysltr1, Cyth3, Dach1, Dbn1, Dcun1d5, Ddit4, Defb42, Dhcr24, Dlgap1, Dmrt2, Dnajb11, Dnajc5,
Dnmt3a, Dnmt3l, Dntt, Doc2b, Eapp, Ech1, Eed, Efna4, Eif4e, Elfn2, Elovl7, Emcn, Enah, Epha8, Eppin, Erg28, Esrrg, Etl4, Extl3, Fam107b, Fam110a, Fam131b, Fam168a, Fam168b, Fam170a,
Fam229b, Fam53c, Farsb, Fat3, Fbxo28, Fbxw2, Fndc4, Fnta, Fos, Frmd4b, Frmpd4, Fryl, Fxr1, G3bp2, Gabbr1, Gal3st3, Galnt3, Gata6, Gcc1, Ggt7, Ghitm, Gjc1, Gkap1, Gli3, Gm11437,
Gmeb1, Grhl1, Grina, Gtf2a1, Gtf2b, Hcn1, Hdlbp, Hells, Herpud2, Hnrnpdl, Hnrnpul2, Homer1, Hpcal4, Hs3st5, Hycc2, Ide, Ids, Igf2bp2, Il15ra, Il1b, Il2, Insig2, Ip6k2, Ipo11, Irs4,
Itch, Itsn2, Jade1, Jcad, Kbtbd4, Kcnip4, Kdm3b, Kdm6a, Kdm7a, Kif13a, Kif16b, Kifbp, Klf12, Klf4, Klhl18, Klhl6, Kmt2a, Kmt5a, Krt33a, Lamc2, Lce1m, Lemd3, Leng1, Lima1, Lmbr1l,
Lmnb1, Lpl, Lpp, Lrrc4c, Lrrc51, Lrrc71, Lrtm2, Ltn1, Lypd3, Macrod2, Maged1, Map4, Map7d1, Mapk4, Mapkap1, Mecp2, Med13l, Megf9, Meiob, Mfrp, Mid1, Mindy4, Mios, Mknk1, Mpc1,
Msantd3, Msh3, Mup20, Myrip, Naa60, Necab1, Nelfe, Nfib, Nherf1, Nkain2, Nlgn2, Nlrx1, Nmb, Nr1h2, Nr2c1, Nrep, Nrsn1, Nudt7, Nup210, Ogt, Orai1, Osbpl11, Osr2, Otud5, Oxr1,
P4htm, Pacsin1, Pan2, Pappa, Parp1, Parp8, Patl1, Pax6, Pcyt1a, Pde4a, Pdk3, Perp, Pfn2, Phactr1, Phaf1, Phf21a, Phox2b, Pias1, Pigb, Pih1d1, Pik3cd, Pim1, Pitpna, Plagl2, Plcb1,
Pld1, Plod3, Plp2, Plscr1l1, Plxnd1, Pmepa1, Pmis2, Pold4, Pole4, Polr3d, Pom121l2, Ppfia3, Ppp1r2, Praf2, Prim2, Prkcb, Prokr2, Prpf39, Prrc1, Prxl2a, Psd3, Psmd5, Psme3, Psrc1, Ptgfrn,
Ptk2, Pvt1, Rab38, Rab5if, Rad54l2, Raf1, Ralgapa2, Rb1, Rbfox1, Rbfox3, Rc3h2, Rela, Relb, Rfx3, Rfx7, Rgs7bp, Rgs8, Rgs9bp, Rimkla, Rmdn2, Rnf141, Rnf144a, Rnf20, Rnf38, Ro60,
Rpgrip1, Rps6kb1, Rras2, Rsbn1, Rsbn1l, Rsf1, Rspry1, Satb1, Scamp5, Scn2b, Scn7a, Scn8a, Sec24a, Sec24c, Sec31a, Selenos, Sema3a, Sema4c, Sema6d, Septin8, Serp1, Serpinb9g, Serpinf2, Sft2d2, Sgk1,
Sh3bgrl, Sh3d19, Sh3rf1, Shank3, Siglec1, Ski, Skp1, Sla2, Slc12a1, Slc12a5, Slc12a8, Slc17a1, Slc1a2, Slc22a23, Slc23a2, Slc25a14, Slc25a15, Slc25a16, Slc38a2, Slc38a4, Slc4a4, Slc4a7, Slc5a3, Slc6a19os, Slc6a8,
Slc6a9, Smarcd1, Smg1, Smg6, Smpdl3a, Smyd5, Snca, Snrnp27, Socs7, Sp1, Spata2, Spr, Sprr2j-ps, Spty2d1, Srf, Srgap2, Srrm3, Srsf1, Srsf4, Steep1, Stimate, Stk26, Stk35, Stmn1, Stox2,
Stxbp6, Susd6, Svbp, Syt16, Tafa1, Tbc1d10b, Tbc1d19, Tcf12, Tcf4, Tesmin, Tfrc, Tial1, Tmed9, Tmem117, Tmem167b, Tmem239, Tmem9, Tmub2, Tnfrsf18, Tnrc6a, Tnrc6b, Tob2, Trmt13, Trp53inp2, Trpm7,
Ttc14, U2surp, Ubap2l, Ube2d2a, Ube2d3, Ube2g1, Ube2k, Ublcp1, Ubtfl1, Uggt1, Ulk2, Usf3, Usp9x, Vdac1, Vma21, Vps26a, Wasf3, Wdr47, Wipf2, Wnt2b, Wwp1, Xiap, Xpo7, Zbtb4, Zbtb43,
Zbtb8b, Zc3h4, Zdhhc5, Zdhhc6, Zeb2os, Zfp148, Zfp287, Zfp346, Zfp366, Zfp395, Zfp503, Zfp512, Zfp704, Zfp91, Zfr, Zic3, Zmat2, Zranb3, Zswim3
